# PMC8190591-mmc5.xlsx-Table S7-Table S7 Down Regulated Genes In TARDBP Mutant Somas 136 Genes Related To Figure 3B

Organism: Homo sapiens
Source: Enrichr library Rummagene signatures
Set type: gene sets mined from supplementary tables of open-access papers
Resource: https://rummagene.com/

Labelled down (111):
ACCS, ADAMTSL5, ADCYAP1, ADM, ADORA2A, AMIGO2, ARHGAP11A, ATAD3A, ATAD3B, ATAD3C, BMPR1B, C1QL2, CALCA, CCDC68, CFAP52, CNTN3, COXFA4L2, CPNE8, CRISP2, CX3CR1, DLG2, DOCK5, DUSP9, ENTREP1, FAM162A,
FGF10, FGF13, GBE1, GCGR, GMFG, HAS1, HR, HS3ST5, HSD17B8, HSPB1, HTR2C, HTR3A, IGFBP2, KCNA5, KCNJ5, KCTD8, KIAA0408, KLHL10, LINGO4, LRRC61, LRRTM1, LYPD6B, MADCAM1, MAP3K15, MCF2,
MMP28, MYLK3, NAT1, NAT2, NGB, NOS1, NOSTRIN, NPR1, NUP62CL, ODF1, OTOR, PAQR6, PCDHA13, PCDHGA1, PCDHGA6, PIF1, PILRB, PLCG2, PLK5, PLSCR5, PPEF1, PPFIBP2, PPP1R13L, PRDM6, PRLHR,
PRPH, PRR16, RIBC1, RIIAD1, RNF182, SCGB1C1, SCGB1C2, SCN5A, SLC18A1, SLC2A1, SLC30A8, SLC39A5, SLCO1B1, SLCO1B3, SLCO1B7, SLCO6A1, SMC1B, SNX7, SPRR2A, SPRR2B, SPRR2D, SPRR2E, SPRR2F, SPRR2G, STEAP3,
SYK, TBX2, TMEM191B, TMEM191C, TMEM51, TMPRSS15, TSPEAR, UPB1, VWA5B1, XKR9, ZNF488

Study: PMC8190591
